# prednisone pharmacokinetics pathway

Organism: Rattus norvegicus
Source: Rat Genome Database Pathway Ontology annotations
Evidence codes: ISO sequence orthology

The pathway of processing - absorption, distribution, metabolism or elimination - of prednisone, a synthetic glucocorticoid. Genetic variations can result in changes in the availability of the drug.

Genes annotated directly (1):
- Cyp3a2 (cytochrome P450, family 3, subfamily a, polypeptide 2): ISO from SMPDB

Identifier: PW:0001863
Parent terms: is a prednisone drug pathway
